Organism: Danio rerio
Source: FishEnrichr library GO Biological Process GeneRIF Predicted zscore
Set type: genes predicted for the term from their co-expression with genes already linked to it

Genes (66):
ahi1, aldh1a2, amh, anln, aspm, asz1, bbip1, casp2, cc2d2a, cdc14aa, cdk1, cdk2, cdkl1, cenpw, cep72, cetn4, cfap298, cfap53, cftr, cnpy1, cyp11a1.2, daw1, ddx4, dmrt1, dnaaf4,
drc4, dzip1, dzip1l, ehd1b, elavl2, esco2, foxj1a, gsdf, gtpbp3, hmmr, ift38, ift54, ift56, ift88, irag2, irf3, kcnn1b, kif11, kif17, map9, mmp9, mustn1a, ncln, nptx2a, nusap1,
odad3, ofd1, pgr, piwil2, prok2, racgap1, rnf213a, ruvbl1, ruvbl2, slc2a10, stk36, sycp1, tmem67, ttk, ttll3, wee1

Gene set: motile cilium assembly (GO:0044458)
